Organism: Homo sapiens
Source: Human Phenotype Ontology gene annotations

Genes with this phenotype in their diseases (1):
- AASS (aminoadipate-semialdehyde synthase): Hyperlysinemia (ORPHA:2203, frequent)

Phenotype: Abnormal CSF ornithine concentration
Any deviation from the normal concentration of ornithine in the cerebrospinal fluid.
Identifier: HP:0500243
Synonyms: Abnormal ornithine levels in cerebrospinal fluid
Parent terms: is a Abnormal CSF amino acid concentration
